# peptidyl-serine autophosphorylation

Organism: Homo sapiens
Source: Gene Ontology annotations
Aspect: biological process
Evidence codes: IDA direct assay; IMP mutant phenotype; ISS sequence or structural similarity

The phosphorylation by a protein of one or more of its own serine amino acid residues, or a serine residue on an identical protein.

Genes annotated directly (4):
- ATM (ATM serine/threonine kinase): acts upstream of or within, IMP PMID:24550317
- MAP2K2 (mitogen-activated protein kinase kinase 2): involved in, IDA PMID:8388392
- TNNI3K (TNNI3 interacting kinase): involved in, IMP PMID:38424693
- PIKFYVE (phosphoinositide kinase, FYVE-type zinc finger containing): involved in, ISS

Identifier: GO:0036289
Synonyms: serine autophosphorylation
Parent terms: is a peptidyl-serine phosphorylation; is a protein autophosphorylation
